glycogen storage disease XIII
Rattus norvegicus, Alliance of Genome Resources disease annotations

A glycogen storage disease that has material basis in homozygous or compound heterozygous mutation in the ENO3 gene, which encodes beta-enolase, on chromosome 17p13.

Identifier: DOID:0061288
Synonyms: ENO3-RELATED CONDITION; Enolase 3 Deficiency; Enolase-Beta Deficiency; GLYCOGEN STORAGE DISEASE DUE TO MUSCLE BETA-ENOLASE DEFICIENCY; GSD13; GSD XIII
Parent terms: is a autosomal recessive disease; is a glycogen storage disease
Evidence codes: IEA electronic annotation

Associated genes (1):
- Eno3 (enolase 3): implicated via orthology, IEA based on ENO3 (Hsa)
